Organism: Canis lupus familiaris
Source: Gene Ontology annotations
Aspect: biological process
Evidence codes: IBA biological aspect of ancestor; IEA electronic annotation; IMP mutant phenotype; ISS sequence or structural similarity

Genes annotated directly (6):
- DRC1 (dynein regulatory complex subunit 1): involved in, IBA; IEA
- DRC2 (dynein regulatory complex subunit 2): involved in, IBA; IEA
- DNAH2 (dynein axonemal heavy chain 2): involved in, IEA
- CCDC39 (coiled-coil domain 39 molecular ruler complex subunit): involved in, IMP PMID:21131972; IEA; ISS; IBA
- DNAAF2 (dynein axonemal assembly factor 2): involved in, IBA; IEA
- EFHC1 (EF-hand domain containing 1): involved in, IEA

Further genes annotated to more specific terms (124):
A0A8I3MY17 A0A8I3NRS6 A0A8I3PR12 A0A8I3PRG4 A0A8I3PT12 A0A8I3RSS6 A0A8I3S8X7 ADCY3 ADPRS AKAP3 AKAP4 ARMC12 ARMC2 ATP2B4 BBOF1 CABS1 CATSPER1 CATSPER2 CATSPER3 CATSPER4 CATSPERE CATSPERZ CCDC146 CCDC181 CEP131
CEP78 CFAP107 CFAP157 CFAP161 CFAP20 CFAP206 CFAP210 CFAP251 CFAP276 CFAP43 CFAP44 CFAP47 CFAP52 CFAP54 CFAP61 CFAP65 CFAP68 CFAP77 CFAP90 CFAP95 CFAP97D1 CIMIP2A CIMIP2C DNAAF11 DNAAF6
DNAH1 DNAH11 DNAH12 DNAH17 DNAH3 DNAH7 DNAH8 DNAH9 DNAI3 DRC4 DRC5 DRC7 DRC9 DUSP21 DZIP1 EFCAB9 EFHB EFHC2 ENKUR GK2 HOATZ IFT81 ING2 IQUB LOC119881789
LRRC23 LRRC46 LZTFL1 MEIG1 MNS1 NME7 NME8 PACRG PIERCE2 PRSS55 QRICH2 RIBC1 RIBC2 RSPH4A RSPH9 SEPTIN12 SLC9B2 SPACA9 SPAG6 SPAG8 SPEF2 SPEM1 SPMIP10 SPMIP11 SPMIP6
SPMIP8 SPMIP9 TBC1D21 TEKT1 TEKT3 TEKT4 TEKT5 TEKTIP1 TEKTL1 TMEM217 TMEM232 TNP1 TPGS1 TSSK4 TSSK6 TTC12 TTC21A TTLL3 TTLL5 TTLL8 TUBB4B TXNDC2 YIF1B ZMYND12

GO term: cilium-dependent cell motility
Cell motility due to the motion of one or more eukaryotic cilia. A eukaryotic cilium is a specialized organelle that consists of a filiform extrusion of the cell surface. Each cilium is bounded by an extrusion of the cytoplasmic (plasma) membrane, and contains a regular longitudinal array of microtubules, anchored basally in a centriole.
Identifier: GO:0060285
Synonyms: cilium cell motility; microtubule-based flagellar cell motility
Parent terms: is a cilium or flagellum-dependent cell motility
Child terms with annotated genes: flagellated sperm motility (113); cilium movement involved in cell motility (125)
